ruffle
Danio rerio, Gene Ontology annotations

Projection at the leading edge of a crawling cell; the protrusions are supported by a microfilament meshwork.

Identifier: GO:0001726
Parent terms: is a plasma membrane bounded cell projection; part of cell leading edge
Child terms with annotated genes: ruffle membrane (24)
Aspect: cellular component
Evidence codes: IBA biological aspect of ancestor; IEA electronic annotation

Genes annotated directly: located in, IEA (26):
- appl1 (adaptor protein, phosphotyrosine interacting with PH domain and leucine zipper 1)
- baiap2a (BAR/IMD domain containing adaptor protein 2a)
- baiap2b (BAR/IMD domain containing adaptor protein 2b)
- c2cd5 (C2 calcium dependent domain containing 5)
- capga (capping actin protein, gelsolin like a)
- capgb (capping actin protein, gelsolin like b)
- cd2ap (CD2 associated protein)
- cobl (cordon-bleu WH2 repeat protein)
- cttn (cortactin)
- cyfip1 (cytoplasmic FMR1 interacting protein 1)
- dbnlb (drebrin like b)
- mtm1 (myotubularin 1)
- nherf1b (NHERF family PDZ scaffold protein 1b)
- nme2b.1 (NME/NM23 nucleoside diphosphate kinase 2b, tandem duplicate 1)
- palld (palladin, cytoskeletal associated protein)
- rock1 (Rho-associated, coiled-coil containing protein kinase 1)
- scin (scinderin)
- scinlb (scinderin like b)
- srms (src-related kinase lacking C-terminal regulatory tyrosine and N-terminal myristylation sites)
- tln1 (talin 1)
- tln2a (talin 2a)
- tln2b (talin 2b)
- tlr4al (toll-like receptor 4a, like)
- tlr4ba (toll-like receptor 4b, duplicate a)
- tlr4bb (toll-like receptor 4b, duplicate b)
- zgc:158689 (zgc:158689)

Genes annotated directly: is active in, IBA (6):
fscn1b inpp5jb inpp5ka inpp5kb myo6a myo6b

Further genes annotated to more specific terms (22):
- aif1l (allograft inflammatory factor 1 like)
- clasp2 (cytoplasmic linker associated protein 2)
- coro1ca (coronin 1Ca)
- eps8l1b (EPS8 signaling adaptor L1b)
- eps8l3a (EPS8 signaling adaptor L3a)
- eps8l3b (EPS8 signaling adaptor L3b)
- itgb1a (integrin subunit beta 1a)
- lcp1 (lymphocyte cytosolic protein 1 (L-plastin))
- mtmr9 (myotubularin related protein 9)
- myo1ca (myosin Ic, paralog a)
- myo1cb (myosin Ic, paralog b)
- myo1ha (myosin IHa)
- pacsin1a (protein kinase C and casein kinase substrate in neurons 1a)
- pacsin1b (protein kinase C and casein kinase substrate in neurons 1b)
- pacsin2 (protein kinase C and casein kinase substrate in neurons 2)
- plekho1a (pleckstrin homology domain containing O1a)
- plekho1b (pleckstrin homology domain containing O1b)
- psd2 (pleckstrin and Sec7 domain containing 2)
- psd3l (pleckstrin and Sec7 domain containing 3, like)
- psda (pleckstrin and Sec7 domain containing a)
- sh3yl1 (SH3 and SYLF domain containing 1)
- them4 (thioesterase superfamily member 4)
